Set: PMC4080280 F4
Species: Homo sapiens
Database: Enrichr library PFOCR Pathways 2023
Study: PMC4080280
Set type: genes read from a pathway figure of a published paper
Resource: https://pfocr.wikipathways.org/

Genes (51):
- FOS (Fos proto-oncogene, AP-1 transcription factor subunit)
- JUN (Jun proto-oncogene, AP-1 transcription factor subunit)
- NANOG (Nanog homeobox)
- MAP2K1 (mitogen-activated protein kinase kinase 1)
- FZD6 (frizzled class receptor 6)
- BMPR2 (bone morphogenetic protein receptor type 2)
- ACTR2 (actin related protein 2)
- MAP2K3 (mitogen-activated protein kinase kinase 3)
- SMAD1 (SMAD family member 1)
- WNT7A (Wnt family member 7A)
- ARAF (A-Raf proto-oncogene, serine/threonine kinase)
- EGF (epidermal growth factor)
- BRAF (B-Raf proto-oncogene, serine/threonine kinase)
- MAP2K6 (mitogen-activated protein kinase kinase 6)
- ARRB1 (arrestin beta 1)
- MAPK6 (mitogen-activated protein kinase 6)
- FGL2 (fibrinogen like 2)
- LIF (LIF interleukin 6 family cytokine)
- SMAD6 (SMAD family member 6)
- TEF (TEF transcription factor, PAR bZIP family member)
- FZD9 (frizzled class receptor 9)
- FZD2 (frizzled class receptor 2)
- MDM2 (MDM2 proto-oncogene)
- GRB2 (growth factor receptor bound protein 2)
- CTNNB1 (catenin beta 1)
- SOX2 (SRY-box transcription factor 2)
- PDGFRB (platelet derived growth factor receptor beta)
- MAP2K5 (mitogen-activated protein kinase kinase 5)
- MAPK4 (mitogen-activated protein kinase 4)
- PTPN11 (protein tyrosine phosphatase non-receptor type 11)
- GAB1 (GRB2 associated binding protein 1)
- APC (APC regulator of Wnt signaling pathway)
- LRP6 (LDL receptor related protein 6)
- FZD1 (frizzled class receptor 1)
- MAP2K2 (mitogen-activated protein kinase kinase 2)
- FZD4 (frizzled class receptor 4)
- SMAD5 (SMAD family member 5)
- MAPK12 (mitogen-activated protein kinase 12)
- PTEN (phosphatase and tensin homolog)
- ERAS (ES cell expressed Ras)
- PIK3CD (phosphatidylinositol-4,5-bisphosphate 3-kinase catalytic subunit delta)
- STAT3 (signal transducer and activator of transcription 3)
- SMAD9 (SMAD family member 9)
- AKT2 (AKT serine/threonine kinase 2)
- SOST (sclerostin)
- GSK3B (glycogen synthase kinase 3 beta)
- PI3 (peptidase inhibitor 3)
- SMAD4 (SMAD family member 4)
- IKBKG (inhibitor of nuclear factor kappa B kinase regulatory subunit gamma)
- MAPK7 (mitogen-activated protein kinase 7)
- SMAD7 (SMAD family member 7)
